Organism: Homo sapiens
Source: Enrichr library lncHUB lncRNA Co-Expression
Set type: genes whose expression correlates most with the named gene across public RNA-seq samples
Resource: https://amp.pharm.mssm.edu/lnchub/

Genes (100):
- ADAMTS9 (ADAM metallopeptidase with thrombospondin type 1 motif 9)
- ALMS1 (ALMS1 centrosome and basal body associated protein)
- AMER1 (APC membrane recruitment protein 1)
- ANKRD36 (ankyrin repeat domain 36)
- ARNT (aryl hydrocarbon receptor nuclear translocator)
- CCDC144NL (CCDC144A N-terminal like (pseudogene))
- CCN4 (cellular communication network factor 4)
- CDR1 (cerebellar degeneration related 1)
- CHD1L (chromodomain helicase DNA binding protein 1 like)
- DCHS2 (dachsous cadherin-related 2)
- DIP2C-AS1 (DIP2C antisense RNA 1)
- DSPP (dentin sialophosphoprotein)
- ELOA2 (elongin A2)
- ELOA3BP (elongin A3 family member B, pseudogene)
- ELOA3DP (elongin A3 family member D, pseudogene)
- ELOA3P (elongin A3, pseudogene)
- FAT3 (FAT atypical cadherin 3)
- FBXL13 (F-box and leucine rich repeat protein 13)
- FIGN (fidgetin, microtubule severing factor)
- GABPB2 (GA binding protein transcription factor subunit beta 2)
- GJA9 (gap junction protein alpha 9)
- H2AC20 (H2A clustered histone 20)
- H2BC13 (H2B clustered histone 13)
- H2BC14 (H2B clustered histone 14)
- H2BC18 (H2B clustered histone 18)
- H2BC7 (H2B clustered histone 7)
- H4C5 (H4 clustered histone 5)
- HIVEP1 (HIVEP zinc finger 1)
- IGSF10 (immunoglobulin superfamily member 10)
- IL17RD (interleukin 17 receptor D)
- KIAA1328 (KIAA1328)
- LATS1 (large tumor suppressor kinase 1)
- LENEP (lens epithelial protein)
- MTRNR2L1 (MT-RNR2 like 1 (pseudogene))
- MTX3 (metaxin 3)
- NBPF11 (NBPF member 11)
- NBPF12 (NBPF member 12)
- NBPF19 (NBPF member 19)
- NBPF26 (NBPF member 26)
- NFIB (nuclear factor I B)
- NUTM2A (NUT family member 2A)
- NUTM2B (NUT family member 2B)
- ODAD2 (outer dynein arm docking complex subunit 2)
- OR10D3 (olfactory receptor family 10 subfamily D member 3)
- OR1E1 (olfactory receptor family 1 subfamily E member 1)
- OR1E2 (olfactory receptor family 1 subfamily E member 2)
- OR2AE1 (olfactory receptor family 2 subfamily AE member 1)
- OR8B4 (olfactory receptor family 8 subfamily B member 4)
- OR8B8 (olfactory receptor family 8 subfamily B member 8)
- OTUD7B (OTU deubiquitinase 7B)
- PHF3 (PHD finger protein 3)
- POLH (DNA polymerase eta)
- PRSS37 (serine protease 37)
- SLFNL1 (schlafen like 1)
- SLITRK5 (SLIT and NTRK like family member 5)
- SPATA31G1 (SPATA31 subfamily G member 1)
- ST7 (suppression of tumorigenicity 7)
- SUMO4 (small ubiquitin like modifier 4)
- TAB2 (TGF-beta activated kinase 1 (MAP3K7) binding protein 2)
- TAS2R3 (taste 2 receptor member 3)
- TAS2R31 (taste 2 receptor member 31)
- TAS2R39 (taste 2 receptor member 39)
- TDRD12 (tudor domain containing 12)
- TEX47 (testis expressed 47)
- TRHR (thyrotropin releasing hormone receptor)
- TSHZ2 (teashirt zinc finger homeobox 2)
- USP17L10 (ubiquitin specific peptidase 17 like family member 10)
- USP17L11 (ubiquitin specific peptidase 17 like family member 11)
- USP17L12 (ubiquitin specific peptidase 17 like family member 12)
- USP17L13 (ubiquitin specific peptidase 17 like family member 13)
- USP17L15 (ubiquitin specific peptidase 17 like family member 15)
- USP17L17 (ubiquitin specific peptidase 17 like family member 17)
- USP17L18 (ubiquitin specific peptidase 17 like family member 18)
- USP17L19 (ubiquitin specific peptidase 17 like family member 19)
- USP17L2 (ubiquitin specific peptidase 17 like family member 2)
- USP17L20 (ubiquitin specific peptidase 17 like family member 20)
- USP17L21 (ubiquitin specific peptidase 17 like family member 21)
- USP17L22 (ubiquitin specific peptidase 17 like family member 22)
- USP17L23 (ubiquitin specific peptidase 17 like family member 23)
- USP17L24 (ubiquitin specific peptidase 17 like family member 24)
- USP17L25 (ubiquitin specific peptidase 17 like family member 25)
- USP17L26 (ubiquitin specific peptidase 17 like family member 26)
- USP17L27 (ubiquitin specific peptidase 17 like family member 27)
- USP17L28 (ubiquitin specific peptidase 17 like family member 28)
- USP17L29 (ubiquitin specific peptidase 17 like family member 29)
- USP17L30 (ubiquitin specific peptidase 17 like family member 30)
- USP17L5 (ubiquitin specific peptidase 17 like family member 5)
- USP17L7 (ubiquitin specific peptidase 17 like family member 7)
- ZFHX4 (zinc finger homeobox 4)
- ZNF221 (zinc finger protein 221)
- ZNF235 (zinc finger protein 235)
- ZNF286A (zinc finger protein 286A)
- ZNF460 (zinc finger protein 460)
- ZNF462 (zinc finger protein 462)
- ZNF527 (zinc finger protein 527)
- ZNF570 (zinc finger protein 570)
- ZNF571 (zinc finger protein 571)
- ZNF573 (zinc finger protein 573)
- ZNF793 (zinc finger protein 793)
- ZNF875 (zinc finger protein 875)

Gene list: LINC02669
